# hematoma

Organism: Mus musculus
Source: Mouse Genome Informatics, Mammalian Phenotype annotations of single-gene genotypes

an abnormal localized accumulation of clotted or partially clotted blood in an organ or a soft tissue space as a result of localized hemorrhage

Genes whose perturbation gives this phenotype (20):
- Anp32b (acidic nuclear phosphoprotein 32 family member B): Anp32b<tm1Mak>/Anp32b<tm1Mak> PMID:21636789
- App (amyloid beta precursor protein): App<tm1Dbo>/App<tm1Dbo> PMID:28499154; App<tm1.1Wevn>/App<tm1.1Wevn> PMID:28499154
- Braf (B-Raf proto-oncogene, serine/threonine kinase): Braf<tm1Zim>/Braf<tm1Zim> PMID:9207797
- cab (cardiac abnormality): cab/cab PMID:478289
- Crim1 (cysteine rich transmembrane BMP regulator 1): Crim1<Gt(KST264)Byg>/Crim1<Gt(KST264)Byg> PMID:17106887
- Cyp51 (cytochrome P450, family 51): Cyp51<tm1.1Bfro>/Cyp51<tm1.1Bfro> PMID:21705796
- Egfr (epidermal growth factor receptor): Egfr<tm1Rdk>/Egfr<tm1Rdk> PMID:7630400
- Fcer1g (Fc receptor, IgE, high affinity I, gamma polypeptide): Fcer1g<tm1Rav>/Fcer1g<tm1Rav> PMID:21258336
- fh (fetal hematoma): fh/fh PMID:405279
- Foxe3 (forkhead box E3): Foxe3<tm1Mjam>/Foxe3<tm1Mjam> PMID:26854927
- Ins2 (insulin II): Ins2<Akita>/Ins2<Akita> PMID:21258336
- Klf3 (Kruppel-like transcription factor 3 (basic)): Klf3<m1Cmhd>/Klf3<+> PMID:23874215
- Klkb1 (kallikrein B, plasma 1): Klkb1<tm1Tigm>/Klkb1<tm1Tigm> PMID:21258336
- Nog (noggin): Nog<tm1Amc>/Nog<tm1Amc> PMID:16598734
- Nubp2 (nucleotide binding protein 2): Nubp2<dor>/Nubp2<dor> PMID:31733190
- oed (edematous): oed/oed PMID:173621
- Rtel1 (regulator of telomere elongation helicase 1): Rtel1<tm1Pml>/Rtel1<tm1Pml> PMID:15210109
- Sox18 (SRY (sex determining region Y)-box 18): Sox18<Ra-Op>/Sox18<Ra-Op> PMID:19429912
- Tbx6 (T-box 6): Tbx6<tm1Pa>/Tbx6<tm1Pa> PMID:9490412
- Zic2 (zinc finger protein of the cerebellum 2): Zic2<Ku>/Zic2<Ku> PMID:14651926

Further genes annotated to more specific terms (7):
Col4a1 Lum Mut1544 Proc Pros1 Rasa3 Scg5

Identifier: MP:0008817
Synonyms: haematoma
Parent terms: is a abnormal blood circulation
Child terms with annotated genes: bruising (7)
